# JARID2-AS1

Organism: Homo sapiens
Source: miEAA, NPInter mature

microRNAs (6):
- hsa-miR-367-3p
- hsa-miR-92a-1-5p
- hsa-miR-25-3p
- hsa-miR-296-3p
- hsa-miR-92b-3p
- hsa-miR-363-5p
